Organism: Gallus gallus
Source: Gene Ontology annotations
Aspect: biological process
Evidence codes: IEA electronic annotation

Genes annotated directly (3):
- SPATA2 (spermatogenesis associated 2): involved in, IEA
- CFLAR (CASP8 and FADD like apoptosis regulator): involved in, IEA
- CYLD (CYLD lysine 63 deubiquitinase): involved in, IEA

Further genes annotated to more specific terms (7):
MUTYH, BIRC2, CASP8, YBX3, ADPRHL2, CAV1, CASP6

GO term: regulation of necroptotic process
Any process that modulates the rate, frequency or extent of a necroptotic process, a necrotic cell death process that results from the activation of endogenous cellular processes, such as signaling involving death domain receptors or Toll-like receptors.
Identifier: GO:0060544
Parent terms: is a regulation of programmed necrotic cell death
Regulates: regulates necroptotic process
Child terms with annotated genes: positive regulation of necroptotic process (1); negative regulation of necroptotic process (6)
